chloroplast chromosome
Homo sapiens, Harmonizome dataset COMPARTMENTS Text-mining Protein Localization Evidence Scores

A circular DNA molecule containing chloroplast encoded genes. (Gene Ontology, GO_0042648)

Set type: cellular component
Association: protein-cellular component associations from automated text-mining of biomedical literature
Measurement: association by text-mining

Genes (9):
TRMT1, HES4, DNPH1, UNK, HNMT, YY1, RNASEH2A, GUSB, HSPA4
